# eif2ak2

Organism: Homo sapiens
Source: Harmonizome dataset GeneRIF Biological Term Annotations
Set type: biological term
Association: gene-biological term associations from literature-supported statements describing functions of genes
Measurement: association by literature curation

eukaryotic translation initiation factor 2-alpha kinase 2. The protein encoded by this gene is a serine/threonine protein kinase that is activated by autophosphorylation after binding to dsRNA. The activated form of the encoded protein can phosphorylate translation initiation factor EIF2S1, which in turn inhibits protein synthesis. This protein is also activated by manganese ions and heparin. Three transcript variants encoding two different isoforms have been found for this gene. [provided by RefSeq, Oct 2011] (NCBI Entrez Gene Database, 5610)

Genes (2):
- EIF2AK2 (eukaryotic translation initiation factor 2 alpha kinase 2)
- STAT3 (signal transducer and activator of transcription 3)
